DG(24:1(15Z)/18:3(6Z,9Z,12Z)/0:0)
Homo sapiens, Harmonizome dataset HMDB Metabolites of Enzymes

Link: http://www.hmdb.ca/metabolites/HMDB07829
Set type: metabolite
Association: protein-metabolite associations by manual literature curation
Measurement: association by literature curation

Genes (120):
SGMS2, RASGRP2, CDC42BPG, TRPC6, VAV3, PLCE1, DGKH, LIPE, AWAT1, PGS1, STAC3, CDC42BPA, UNC13A, PLCZ1, TRPC3, CDS2, LIPG, GAL3ST1, CEL, PLCH1, RASGRP3, PLEKHM1, PRKCZ, ARHGAP29, DGKB,
ARAF, CHN1, ARHGAP45, CDIPT, DGKA, ROCK2, ARHGEF28, VAV2, MOGAT1, LIPF, RACGAP1, PRKD1, PNLIPRP2, DGAT1, CHN2, ARHGEF2, RAF1, MOGAT2, PRKCB, DGKK, PRKD3, PRKCI, SGMS1, DGAT2, PRKCD,
PLCG2, PLCD3, PLEKHM1P1, SNTG1, GMIP, UNC13C, PLCG1, PLPP2, AKAP13, PLCB4, DGKQ, LIPC, RASGRP4, LPL, UNC13B, PRKCE, PNLIPRP1, PLCB1, MYO9B, CIT, PNLIP, PRKCH, PLCH2, AWAT2, PLCB3,
PDZD8, PRKD2, RASSF1, PRKCQ, PLEKHM3, VAV1, PLCD1, KSR1, PLPP1, DGAT2L6, CHPT1, DGKI, DGKE, DGKZ, CDS1, DAGLB, STAC2, PNLIPRP3, ROCK1, KSR2, STAC, PCYT1A, PITPNM1, PNPLA3, CDC42BPB,
DGKD, TRPC7, PNPLA2, DGKG, PLPP3, PLCD4, PLCB2, BRAF, RASGRP1, PRKCG, DAGLA, RASSF5, MYO9A, MOGAT3, TNS2, PRKCA, PNPLA4, RAPGEF2, AGK, DEF8
